Gene list: NKAIN3-IT1
Species: Homo sapiens
Database: Enrichr library lncHUB lncRNA Co-Expression
Set type: genes whose expression correlates most with the named gene across public RNA-seq samples
Resource: https://amp.pharm.mssm.edu/lnchub/

Genes (100):
ADCY2, ADCYAP1R1, ADGRB3, ADGRL3, ALDOC, AMER2, APBA2, APC, APC2, ASTN1, ATP1A2, B3GAT2, CACNG7, CADM2, CADM4, CASTOR3P, CDH10, CDH20, CLASP2, CLIP3, CTNND2, DAAM2, DCLK2, DENND5A, DIPK1C,
DTNA, FAM168A, FEZ1, FMN2, FUT9, GFAP, GNAO1, GPM6A, GPM6B, GPR75, GPRC5B, GRIA3, GRIA4, GRIK4, HEPACAM, HEPN1, IL17D, JAM2, KCND2, KCNJ10, KCNN3, KIF1B, KLHL32, LIX1, LSAMP,
LUZP2, MIR9-1HG, MLC1, MTSS2, NCAM1, NDRG2, NKAIN3, NKAIN4, NRXN1, NTRK2, OLIG2, OPHN1, P2RY12, PCDHGA1, PCDHGA11, PCDHGA2, PCDHGA3, PCDHGA4, PCDHGA5, PCDHGA6, PCDHGA7, PCDHGA8, PCDHGB1, PCDHGB3, PCDHGB4,
PCDHGB5, PCDHGB7, PCDHGC5, PCYT1B, PEA15, PHLPP1, PPP2R2B, QKI, RAB41, RFTN2, RFX4, SALL2, SCD5, SEPTIN3, SLC1A3, SLC25A53, SLCO1C1, SNN, SPARCL1, SYT11, THRA, TMOD2, TRIM9, TTYH1, WASF3
